Organism: Homo sapiens
Source: Human Phenotype Ontology gene annotations

Genes with this phenotype in their diseases (1):
- ACVRL1 (activin A receptor like type 1): telangiectasia, hereditary hemorrhagic, type 2 (OMIM:600376, 6/10)

Further genes annotated to more specific terms (5):
ENG, NAGA, LBR, SMAD4, GDF2

Phenotype: Oral cavity telangiectasia
Presence of telangiectases in the oral cavity.
Identifier: HP:0000228
Synonyms: Oral cavity teleangiectasia
Parent terms: is a Abnormal oral mucosa morphology; is a Mucosal telangiectasiae
Child terms with annotated genes: Lip telangiectasia (6); Tongue telangiectasia (4); Palate telangiectasia (2); Telangiectasia of the oral mucosa (1)
